Disease: Lymphopenia
Species: Homo sapiens
Database: DisGeNET, all sources
UMLS: C0024312
Class: Disease or Syndrome

Score 0.3 or more (7):
SGPL1, IL7, HOXD13, IL1B, NUP98, ATG5, ATG7

Score 0.1 to 0.3 (77):
GIMAP5, CD28, EDNRB, VAV1, CCL28, CD19, GATA2, CORO1A, ATM, CTLA4, RAC2, STK4, CXCR4, G6PC3, CD3D, MS4A1, DOCK2, LIG4, MSN, STAT1, UNC119, TNFRSF13B, CHD7, ADA, AK2,
C1QA, C1R, CD81, CR2, CTPS1, DNMT3B, ELANE, EXTL3, GFI1, HELLS, IRAK1, MTHFD1, MYH7, MYOC, NFKB1, NFKB2, PNP, PGM3, PIK3R1, PRKCD, PSMB4, PSMB9, RMRP, SKIC2, SPP1,
SRP54, STAT4, TCN2, TERC, TERT, TFR2, TPP2, WAS, WIPF1, XRCC4, TNFSF12, ADAMTS3, SKIC3, SEMA3E, ZBTB24, TCIRG1, TINF2, ICOS, SMARCAL1, TRNT1, SAMD9, BCL11B, FAT4, CDCA7, TNFRSF13C,
CCBE1, MYOCOS

Score below 0.1, mostly text-mined (155):
LINC02605, TRBV20OR9-2, GPT, HLA-DQB1, IL15, INS, MBTPS1, CRP, IL2, FAS, IL2RG, IL7R, FOXP3, ACTB, BTK, CD3G, CD34, ESR1, FCGR3A, IFNA1, IFNA13, IL10, JAK3, PTPRC, SLC17A5,
SIRT6, DOCK8, ACR, ADH1B, ALDH2, RHOH, ATR, BCHE, BCL2, BCL2L1, BRAF, C3, CBLB, CD4, CD6, CD27, CD40LG, CD69, CD52, CSF2, CTSD, DAXX, ACE, ATN1, S1PR1,
EEC1, EGFR, FGF7, FOXJ1, GH1, GHRH, NR3C1, HLA-DRB1, HLF, HMGB1, SP110, IFNAR2, IGF2, IGHG3, IL2RA, IL6, CXCL8, IL15RA, IMPDH1, IMPDH2, ISG20, KIR3DL2, LCK, LGALS8, MCL1,
MLF1, ABCC1, MYD88, MYL4, MYLK, NBN, NFATC1, PECAM1, PGGT1B, PI3, PKD1, PML, POLD1, POU1F1, RAG1, PLAAT4, CCL5, CCL20, CCL21, CCL22, XCL1, SLC6A3, SLC20A1, SOD1, STAT3,
STAT5A, STAT5B, TAT, TG, TNF, TNFRSF1B, TYK2, TYROBP, XRCC1, ZAP70, CDR3, EOMES, PLA2G10, FOXN1, AGPS, TP63, SPHK1, MAP3K14, MED23, MAP4K4, CHD1L, WDR1, PARP2, RASGRP1, MERTK,
TNFSF13B, BTG3, SETD1B, SIRT1, RIGI, B3GAT1, CD274, RTEL1, S1PR5, KRT20, RNPC3, NLRP2, ALLC, SPHK2, TTC7A, SLAMF7, ROBO3, DCLRE1C, NKAP, LYPD1, SPNS2, RBM45, SLCO6A1, GIMAP7, IFNL1,
SYCN, FOXI3, GSTK1, MIR127, POTEF
